# Testicular dysfunction

Organism: Homo sapiens
Source: Enrichr library DisGeNET
Set type: genes associated with a disease
Resource: https://www.disgenet.org

Genes (16):
- AKT1 (AKT serine/threonine kinase 1)
- BPY2B (basic charge Y-linked 2B)
- BPY2C (basic charge Y-linked 2C)
- BRD2 (bromodomain containing 2)
- DAZ1 (deleted in azoospermia 1)
- DAZ2 (deleted in azoospermia 2)
- IGF1 (insulin like growth factor 1)
- INSL3 (insulin like 3)
- PIWIL4 (piwi like RNA-mediated gene silencing 4)
- RAB18 (RAB18, member RAS oncogene family)
- RAB3GAP1 (RAB3 GTPase activating protein catalytic subunit 1)
- RAB3GAP2 (RAB3 GTPase activating non-catalytic protein subunit 2)
- RBMY1D (RNA binding motif protein Y-linked family 1 member D)
- RBMY2DP (RNA binding motif protein Y-linked family 2 member D, pseudogene)
- SRSF4 (serine and arginine rich splicing factor 4)
- TNF (tumor necrosis factor)
